Organism: Homo sapiens
Source: Enrichr library GO Molecular Function 2026
Set type: genes annotated to a Gene Ontology molecular function
Resource: http://www.geneontology.org/

Genes (19):
TYK2, NPPA, GH2, VIP, JAK3, GH1, ADCYAP1, JAK1, CSH1, PTH, NPPC, PTHLH, CSH2, CSHL1, SOCS2, NPPB, GHRH, CCK, JAK2

Gene list: Hormone Receptor Binding (GO:0051427)
